Organism: Homo sapiens
Source: Enrichr library COVID-19 Related Gene Sets 2021
Set type: gene sets from coronavirus studies: infection signatures, host interactors and screen hits
Resource: https://maayanlab.cloud/covid19/

Down-regulated or lower (84):
ABHD4 ABHD8 ARMC6 CCS CLIP4 CNKSR1 COCH CTNNBL1 DBF4B EN1 EPHA4 ERCC5 ERN2 FAM193B FBP1 FBXO3 FIP1L1 FOXA1 GAB2 GFPT2 GLCE GPATCH1 GTPBP6 HOXC8 IL7R
ISL1 JMJD4 KCTD9 KIF13B KRT75 MANSC1 MAPK3 METTL2B MFF MID1IP1 MPST MST1R MTRF1 MYO19 NDE1 NLK OLFML2A ORAI3 P2RX5 PIGH PILRB PLEKHJ1 POLI PSENEN RBBP5
RIPK1 RNF31 RPGR SLC25A10 SLC25A23 SLC25A40 SMARCB1 SMPDL3A SOBP STBD1 STK25 TAF15 TBC1D17 TIGD6 TINF2 TMEM120B TMEM177 TMEM209 TMEM62 TPCN1 TRIM21 TRPM2 TTC23 URGCP XPNPEP3
ZDHHC13 ZNF230 ZNF304 ZNF324 ZNF574 ZNF629 ZNF701 ZNF804A ZNF862

Gene set: chloroquine-7251 from Old CMAP
